Organism: Sus scrofa
Source: miEAA, miRBase Seed family mature

microRNAs (2):
- ssc-miR-34a
- ssc-miR-34c

microRNA set: GGCAGUG
